# receptor-mediated endocytosis

Organism: Dictyostelium discoideum
Source: Gene Ontology annotations
Aspect: biological process
Evidence codes: IBA biological aspect of ancestor; IMP mutant phenotype; ISS sequence or structural similarity

An endocytosis process in which cell surface receptors ensure specificity of transport. A specific receptor on the cell surface binds tightly to the extracellular macromolecule (the ligand) that it recognizes; the plasma-membrane region containing the receptor-ligand complex then undergoes endocytosis, forming a transport vesicle containing the receptor-ligand complex and excluding most other plasma-membrane proteins. Receptor-mediated endocytosis generally occurs via clathrin-coated pits and vesicles.

Genes annotated directly (3):
- chcA (clathrin heavy chain): acts upstream of or within, IMP PMID:1522112 | involved in, IBA
- dnajc13 (hypothetical protein): involved in, IBA
- clc (clathrin light chain): acts upstream of or within, ISS PMID:11223952

Further genes annotated to more specific terms (9):
adcB, adcC, ap2a1-1, ap2a1-2, ap2s1, apm2, clmA, DDB_G0274805, DDB_G0276447

Identifier: GO:0006898
Synonyms: receptor mediated endocytosis
Parent terms: is a endocytosis; is a vesicle-mediated transport
Child terms with annotated genes: receptor internalization (2); clathrin-dependent endocytosis (9)
